Gene set: SMARCD3
Species: Homo sapiens
Database: Harmonizome dataset Pathway Commons Protein-Protein Interactions
Description: SWI/SNF related, matrix associated, actin dependent regulator of chromatin, subfamily d, member 3. The protein encoded by this gene is a member of the SWI/SNF family of proteins, whose members display helicase and ATPase activities and which are thought to regulate transcription of certain genes by altering the chromatin structure around those genes. The encoded protein is part of the large ATP-dependent chromatin remodeling complex SNF/SWI and has sequence similarity to the yeast Swp73 protein. Multiple alternatively spliced transcript variants have been found for this gene, but the biological validity of some variants has not been determined. [provided by RefSeq, Jul 2008] (NCBI Entrez Gene Database, 6604)
Link: http://www.ncbi.nlm.nih.gov/gene/6604
Set type: interacting protein
Association: protein-protein associations from low-throughput or high-throughput protein-protein interaction data
Measurement: association by data aggregation

Genes (41):
ARHGAP1, ARID1A, BRD7, CCNE1, CHD7, CPSF2, CRNKL1, ESR1, ESRRA, FANCA, GRB2, H3C15, H3C2, H4C6, JUN, MAPK14, MYOD1, NR1H4, NR5A1, NR5A2, NRF1, PARP1, PBRM1, PBX1, POLR2D,
PPARG, RARA, RORA, RXRA, SMARCA2, SMARCA4, SMARCB1, SMARCC1, SMARCC2, SMARCD1, SMARCD2, SMARCE1, SREBF1, STARD13, STK11, UBC
